insulin-like growth factor receptor signaling pathway
Homo sapiens, Harmonizome dataset GO Biological Process Annotations 2025

The series of molecular signals generated as a consequence of the insulin-like growth factor receptor binding to one of its physiological ligands. (Gene Ontology, GO_0048009)

Link: http://amigo.geneontology.org/amigo/term/GO:0048009
Set type: biological process
Association: gene-biological process associations from curated gene annotations
Measurement: association by literature curation

Genes (12):
- PLCB1 (phospholipase C beta 1)
- AKT1 (AKT serine/threonine kinase 1)
- IGF1 (insulin like growth factor 1)
- IGF1R (insulin like growth factor 1 receptor)
- GIGYF2 (GRB10 interacting GYF protein 2)
- GIGYF1 (GRB10 interacting GYF protein 1)
- IRS1 (insulin receptor substrate 1)
- EIF2AK3 (eukaryotic translation initiation factor 2 alpha kinase 3)
- TSC2 (TSC complex subunit 2)
- GHR (growth hormone receptor)
- IRS2 (insulin receptor substrate 2)
- PIK3R1 (phosphoinositide-3-kinase regulatory subunit 1)
